Organism: Homo sapiens
Source: miEAA, miRWalk GO mature

microRNAs (59):
- hsa-miR-106b-5p
- hsa-miR-186-5p
- hsa-miR-744-5p
- hsa-miR-615-3p
- hsa-miR-484
- hsa-miR-1-3p
- hsa-miR-103a-3p
- hsa-miR-10b-5p
- hsa-miR-210-3p
- hsa-miR-27a-3p
- hsa-miR-203a-3p
- hsa-miR-124-3p
- hsa-miR-302b-3p
- hsa-miR-197-3p
- hsa-miR-214-3p
- hsa-miR-135a-5p
- hsa-miR-34a-5p
- hsa-miR-181a-5p
- hsa-miR-1301-3p
- hsa-miR-26b-5p
- hsa-miR-335-5p
- hsa-miR-125b-5p
- hsa-miR-148a-3p
- hsa-miR-221-3p
- hsa-miR-326
- hsa-miR-148b-3p
- hsa-miR-185-5p
- hsa-miR-204-5p
- hsa-miR-320b
- hsa-miR-222-3p
- hsa-miR-1226-3p
- hsa-miR-1296-5p
- hsa-miR-21-5p
- hsa-miR-320a-3p
- hsa-miR-92a-3p
- hsa-miR-339-5p
- hsa-let-7b-5p
- hsa-miR-331-3p
- hsa-miR-135b-5p
- hsa-miR-324-3p
- hsa-miR-31-5p
- hsa-miR-30d-5p
- hsa-miR-324-5p
- hsa-miR-106a-5p
- hsa-miR-149-5p
- hsa-miR-215-5p
- hsa-miR-532-3p
- hsa-miR-200a-3p
- hsa-miR-30a-5p
- hsa-miR-130a-3p
- hsa-miR-155-5p
- hsa-miR-181d-5p
- hsa-miR-769-3p
- hsa-miR-93-5p
- hsa-miR-193b-3p
- hsa-miR-16-5p
- hsa-miR-760
- hsa-miR-10a-5p
- hsa-miR-192-5p

microRNA set: GO0009954 proximal distal pattern formation
